testicular lymphoma
Mus musculus, Alliance of Genome Resources disease annotations

Identifier: DOID:12253
Synonyms: lymphoma of the testis; malignant lymphoma of testis
Parent terms: is a lymphoma; is a testicular cancer
Evidence codes: IEA electronic annotation

Associated genes (1):
- Myd88 (myeloid differentiation primary response gene 88): implicated via orthology, IEA based on MYD88 (Hsa)
